Organism: Homo sapiens
Source: miEAA, miRTarBase mature

microRNAs (1):
hsa-let-7a-5p

microRNA set: BUD13
